abnormal ear physiology
Mus musculus (genes given as human orthologs), Harmonizome dataset MPO Gene-Phenotype Associations

any functional anomaly of the ear, not due to an anatomical defect (Mammalian Phenotype Ontology, MP_0003878)

Link: http://www.informatics.jax.org/searches/Phat.cgi?id=MP:0003878
Set type: phenotype
Association: gene-phenotype associations from phenotyping studies of knockout mice
Measurement: association by various assays depending on phenotype

Genes (305):
LRIG1, CA8, ATOH1, GJC3, NTRK2, APOE, CDKN1B, NPR3, TGIF1, LAMC2, METTL24, TUB, ILDR1, MDK, EYA4, SLC30A4, SLC4A7, AFF3, MKKS, OCM, BLOC1S5, UBE3B, ZNF24, TMPRSS3, OTOG,
SPRY2, ULK4, CHD7, SOBP, MAP1A, KCNQ1, TMIE, SRRM4, KCNJ10, FOS, DPCD, CACNG2, KCNMA1, IGF1, FAS, RGN, CLEC16A, EPHB2, SLITRK6, SIRT1, SLC25A21, SIX1, PLA2G3, AGAP1, CALCB,
LRTOMT, CS, AP3D1, STK36, KCNA10, SLC26A4, S1PR2, LRRC4, TMC1, MSRB3, CSF1, CEACAM16, COL11A1, WDTC1, GDF6, LOC102723475, FOXI1, BSN, IREB2, PSAP, PMP22, PTPRQ, IDUA, RERE, IL17RD,
COL4A4, AHR, NR2F1, BMP4, ATP8A2, NGFR, SUN1, FGF20, FOXN1, ATP6V0A4, ENPP1, USH1G, TRAM2, PHF20, CIB2, ARSB, GIPC3, CDKN2D, EPS8L2, ACSL4, PITPNM1, MBP, CYBA, SLC12A7, CTNNA2,
SLC4A2, DMD, TYRP1, SOX2, EFNB2, PRKRA, EYA1, KLHL18, FIGN, COL9A1, NOX3, CPLX1, KCNA1, DLX1, OPRL1, LOXHD1, POU3F4, TTLL1, TBX1, CKMT1A, SLC17A5, TFAP2A, ATF2, KCNQ4, IRS1,
MECOM, HPN, FBXO2, FGFR3, TMC2, E2F4, NFKB1, MYO7A, PJVK, HOXB2, TCF4, KIT, WNT1, SALL4, ACTG1, OTOP1, ELMOD1, GATA3, CTNNB1, NPTN, SLC12A2, LYST, CYS1, SLC26A5, PSTPIP2,
GABRB3, MMP14, TRPV4, MUC5B, TRPA1, CCDC33, MITF, ABHD12, HR, ATP2B2, PIAS2, LRP2, NIPBL, SLC17A8, MYO3A, MARVELD2, DUSP6, WHRN, NOG, RAG1, GABRB2, SLC19A2, TECTA, GFI1, EMX2,
MYO6, ACAN, NOS1AP, KLC2, CYP19A1, VDR, HCN2, FAM107B, THRB, FBXO11, CHRNA9, FAM20C, NDP, PHEX, GRID2, BLOC1S6, COCH, CASP3, COL11A2, PTN, DUOX2, OTOF, MED11, LARGE1, POLG,
DNM1, SLC4A11, CLIC5, ARSA, TECTB, LAMA2, SPTBN4, GJB6, POU4F3, DNAJC5, CHRNA10, WDR1, SH3PXD2B, PCDH15, CSF1R, ASIC2, FGF3, USH2A, ALG10, AQP4, ISL1, LHFPL5, RDX, CLDN14, CLRN1,
NR4A3, NAGLU, GABRA5, USH1C, CLDN9, NOTCH3, SYNJ2, ALMS1, DNAH5, NTNG2, TP73, COL2A1, BARHL1, AGTPBP1, GUSB, LMX1A, MPV17, MCOLN3, MYD88, SCARB2, KIF27, SCN8A, LHFPL2, FZD4, OGFOD3,
SOD1, SLC12A6, TSHR, ASIC3, QKI, ZCCHC14, ESPN, CBY1, BDNF, PARP1, CACNA1D, SLC1A3, SALL1, MYO1C, MECP2, MYO15A, CLDN11, EDNRB, EPS8L1, LRIG2, JAK1, ESR2, MIR96, COL1A1, MCPH1,
AXIN1, AP3B2, ATP8B1, ABCB1, RPL38, SYNE4, OTOS, CDH23, PDZD7, FGFR1, GPX1, MYH9, ADGRB1, IL22, SNAP25, PEX3, COL4A3, TNFRSF11B, GRXCR1, FSCN2, GRID1, PAX8, UCN, ZEB1, OTOA,
STRC, TRIOBP, ADGRV1, TPO, SPNS2
